Gene set: Lymph node_CT1_Myofibroblast
Species: Homo sapiens
Database: Harmonizome dataset HuBMAP ASCT+B Augmented with RNA-seq Coexpression
Set type: cell type
Association: gene-cell type associations from curated genetic association studies
Measurement: association by various assays and literature curation

Genes (9):
ACTA2, BGN, COL1A1, COL1A2, COL3A1, ISLR, LUM, MXRA5, POSTN
